Organism: Mus musculus
Source: miEAA, miRTarBase mature

microRNAs (1):
- mmu-miR-15a-5p

microRNA set: Prdm11
